MP_ABNORMAL_LIVER_SINUSOID_MORPHOLOGY
Mus musculus, MSigDB 2026.2.Mm, Mammalian Phenotype Ontology

any structural anomaly of the hepatic distensible vascular blood channels lined with highly fenestrated endothelial cells that function to exchange fluids, nutrients, proteins and wastes

Exact source: MP:0008989

Members (80):
- 4933434E20Rik
- Actn4 (actinin alpha 4)
- Acvrl1 (activin A receptor, type II-like 1)
- Adcy9 (adenylate cyclase 9)
- Ahr (aryl-hydrocarbon receptor)
- Arsg (arylsulfatase G)
- Atp11a (ATPase, class VI, type 11A)
- Brd2 (bromodomain containing 2)
- Capza2 (capping actin protein of muscle Z-line subunit alpha 2)
- Ccr1 (C-C motif chemokine receptor 1)
- Ccr5 (C-C motif chemokine receptor 5)
- Cfap53 (cilia and flagella associated protein 53)
- Coro1c (coronin, actin binding protein 1C)
- Cp (ceruloplasmin)
- Creld2 (cysteine-rich with EGF-like domains 2)
- Csf1 (colony stimulating factor 1 (macrophage))
- Ctbs (chitobiase)
- Cyp11a1 (cytochrome P450, family 11, subfamily a, polypeptide 1)
- Dbn1 (drebrin 1)
- Ehbp1l1 (EH domain binding protein 1-like 1)
- Entpd5 (ectonucleoside triphosphate diphosphohydrolase 5)
- Exoc3l2 (exocyst complex component 3-like 2)
- Foxm1 (forkhead box M1)
- Foxo6 (forkhead box O6)
- Foxp3 (forkhead box P3)
- Fut8 (fucosyltransferase 8)
- G6pc1 (glucose-6-phosphatase catalytic subunit 1)
- Gas2l2 (growth arrest-specific 2 like 2)
- Gba1 (glucosylceramidase beta 1)
- Glmp (glycosylated lysosomal membrane protein)
- Gnmt (glycine N-methyltransferase)
- H13 (histocompatibility 13)
- Hgf (hepatocyte growth factor)
- Hgsnat (heparan-alpha-glucosaminide N-acetyltransferase)
- Hspg2 (perlecan (heparan sulfate proteoglycan 2))
- Jak1 (Janus kinase 1)
- Jarid2 (jumonji and AT-rich interaction domain containing 2)
- Kifbp (kinesin family binding protein)
- Lipa (lipase A, lysosomal acid type)
- Man2b1 (mannosidase 2, alpha B1)
- Manba (mannosidase, beta A, lysosomal)
- Map2k4 (mitogen-activated protein kinase kinase 4)
- Med1 (mediator complex subunit 1)
- Met (met proto-oncogene, receptor tyrosine kinase)
- Mfsd1 (major facilitator superfamily domain containing 1)
- Mpv17 (MpV17 mitochondrial inner membrane protein)
- Mtf1 (metal response element binding transcription factor 1)
- Myb (Myb proto-oncogene, transcription factor)
- Mybphl (myosin binding protein H-like)
- Myh10 (myosin, heavy polypeptide 10, non-muscle)
- Naglu (alpha-N-acetylglucosaminidase (Sanfilippo disease IIIB))
- Neu1 (neuraminidase 1)
- Ngfr (nerve growth factor receptor (TNFR superfamily, member 16))
- Npc1 (NPC intracellular cholesterol transporter 1)
- Nr1h4 (nuclear receptor subfamily 1, group H, member 4)
- Nwd1 (NACHT and WD repeat domain containing 1)
- Nxn (nucleoredoxin)
- Prkag1 (protein kinase, AMP-activated, gamma 1 non-catalytic subunit)
- Prrc2b (proline-rich coiled-coil 2B)
- Pthlh (parathyroid hormone-like peptide)
- Pygl (liver glycogen phosphorylase)
- Raf1 (Raf1 proto-oncogene, serine/threonine kinase)
- Rb1 (RB transcriptional corepressor 1)
- Rfx5 (regulatory factor X, 5 (influences HLA class II expression))
- Rpgrip1l (Rpgrip1-like)
- Rundc1 (RUN domain containing 1)
- Sart1 (squamous cell carcinoma antigen recognized by T cells 1)
- Setd5 (SET domain containing 5)
- Sh3pxd2a (SH3 and PX domains 2A)
- Slc20a1 (solute carrier family 20, member 1)
- Slc25a17 (solute carrier family 25 (mitochondrial carrier, peroxisomal membrane protein), member 17)
- Smg9 (SMG9 nonsense mediated mRNA decay factor)
- Spta1 (spectrin alpha, erythrocytic 1)
- Ssr2 (signal sequence receptor, beta)
- Tcf7l2 (transcription factor 7 like 2, T cell specific, HMG box)
- Trim37 (tripartite motif-containing 37)
- Uaca (uveal autoantigen with coiled-coil domains and ankyrin repeats)
- Xpnpep1 (X-prolyl aminopeptidase (aminopeptidase P) 1, soluble)
- Zdhhc13 (zinc finger, DHHC domain containing 13)
- Zmynd11 (zinc finger, MYND domain containing 11)
